# tca

Organism: Homo sapiens
Source: Harmonizome dataset GeneRIF Biological Term Annotations
Set type: biological term
Association: gene-biological term associations from literature-supported statements describing functions of genes
Measurement: association by literature curation

Genes (16):
MIR378A, SPINK7, LRRC4C, IFNG, PPARGC1B, IDH2, ACOD1, OPRL1, FH, GHR, PDK1, ESRRG, IL4R, GLS, IRF5, IDH1
